RNA nuclease activity
Sus scrofa, Gene Ontology annotations

Catalysis of the cleavage of phosphodiester bonds in chains of RNA.

Identifier: GO:0004540
Synonyms: ribonuclease activity
Parent terms: is a nuclease activity; is a catalytic activity, acting on RNA
Child terms with annotated genes: RNA endonuclease activity (64); RNA exonuclease activity (33); tRNA-specific ribonuclease activity (17); double-stranded RNA-specific ribonuclease activity (3)
Aspect: molecular function
Evidence codes: IBA biological aspect of ancestor; IEA electronic annotation

Genes annotated directly (4):
- LOC100626020 (ribonuclease 7): enables, IBA
- LOC102163838 (non-secretory ribonuclease): enables, IBA
- RNASE1 (ribonuclease A family member 1, pancreatic): enables, IBA
- RNASEL (ribonuclease L): enables, IEA; IBA

Genes annotated directly: enables, IEA (9):
HELZ2, ENDOU, DIS3L, MARF1, ERN1, DIS3, DIS3L2, ERN2, SAMHD1

Genes annotated directly: enables, IBA; IEA (4):
- ANG (angiogenin)
- N4BP1 (NEDD4 binding protein 1)
- RNASE4 (ribonuclease A family member 4)
- RNASE6 (ribonuclease A family member 6)

Shown not to apply (4):
- A0A5G2Q8T1: enables, IBA
- RNASE10 (ribonuclease A family member 10 (inactive)): enables, IBA
- RNASE9 (ribonuclease A family member 9 (inactive)): enables, IBA
- RNASE12 (ribonuclease A family member 12 (inactive)): enables, IBA

Further genes annotated to more specific terms (89):
TSEN34, XRN1, ISG20, RPP38, NYNRIN, PLD3, ZC3H12B, PIWIL1, RNASET2, ERI3, LAS1L, POP5, F8S321, RNASEH1, CNOT7, CNOT8, NOB1, TSNAX, INTS11, NUDT12, RPP30, DCP2, ERI1, ISG20L2, Sus scrofa (pig) Nuclear RNase P (multiple genes),
RNase_MRP, PAN3, P15466, EXOG, FEN1, MYG1, REXO2, SMG6, CNOT6L, DBR1, A0A287A0G8, ERI2, MRPL44, NOCT, DICER1, ENDOG, CNOT1, CPSF3, PRORP, EXD2, SLFN14, SUPV3L1, YBEY, EXOSC10, A0A5G2RLT5,
PDE12, RNASEH2A, CNOT6, LACTB2, ELAC2, ANKZF1, ENDOV, DROSHA, AGO2, PIWIL3, ZC3H12C, Sus scrofa (pig) Nuclear RNase P (ENSSSCG00000021726.3), RNASEK, USB1, PNPT1, ZC3H12D, PARN, ELAC1, RPP25, RNASE2, SND1, PNLDC1, SWT1, PLD6, XRN2,
A0A287A5G4, Sus scrofa (pig) Nuclear RNase P (ENSSSCG00000020439.2), RPP21, KHNYN, POP7, PIWIL2, POP1, PAN2, TOE1, TSEN2, MBLAC1, NUDT16, POP4, FASTKD5
